secondary palate development (GO:0062009)
Rattus norvegicus, miEAA, GO Annotations indirect mature

microRNAs (3):
rno-miR-200a-3p, rno-miR-146a-5p, rno-miR-29a-3p
